HCT 116
Homo sapiens, Enrichr library DepMap WG CRISPR Screens Sanger CellLines 2019

Set type: genes whose CRISPR knockout reduces the fitness of a cancer cell line
Resource: https://depmap.org/

Genes (267):
CKS2, BTAF1, SOD2, GTF2H4, EIF2B1, YY1, TTC19, EMC3, AMD1, MCPH1, ARID4B, SKA3, KRTAP5-8, IFNL2, OLA1, HNRNPM, H2AZ1, UVRAG, DLST, EXOC5, DNMT1, GABPB1, TVP23C-CDRT4, ELP2, EXOC1,
H2BC5, HNRNPA1, ACTR3C, CFL1, RNF103-CHMP3, GOLGA6B, MAPK1, GOLT1B, POLR1E, NRBF2, PPP3CB, SUCLA2, PSMG1, FAM25A, GAPDH, IDH3A, TTF1, EIF4G1, PNISR, CMTR1, PIK3R4, ZNF574, AMY1B, IFNA4, SUZ12,
CDAN1, TMEM92, BRD2, COX20, WBP1, PARL, DYNLT2B, BNIP3, RMI1, XAGE3, TIMM17A, EXOC2, UCHL5, TBCE, RAB10, SUMO1, SHOC2, SMAD2, TMSB4Y, GTF3C3, SMS, KRAS, UQCRQ, DDX51, RTCB,
TRMT6, CEP192, GML, HEPN1, INO80B, PAICS, GTF2IRD2B, ZNF285, SHQ1, RPS19BP1, ZNF141, RUMY4, ZNF98, SREK1, PRKAG1, SLC7A1, RAP1B, REV3L, MIS18BP1, PPAT, ZWILCH, SEC16A, DHPS, PRPF39, ARHGAP11A,
TM9SF2, SASS6, PERP, SCGB1C1, C19orf53, CHMP5, USB1, VTI1B, SLC4A7, CEPT1, TAF1D, FNTB, JMJD6, FAR2, GSK3B, POC1B-GALNT4, GET3, TAF8, NFYB, TCEAL7, GMNN, ARPC3, PRKAR1A, MAD2L1BP, MDM4,
SLC25A5, ATP5F1C, ACVR2A, SRP72, DAP, SRPRB, IFNA21, ZNHIT6, FMC1-LUC7L2, CDIN1, ALG8, FANCI, PPP1CA, PPP2CA, C1D, PRCC, INTS12, PPM1D, KCTD9, SCAP, DIS3, UBE2S, CDCA5, MPHOSPH6, TTC4,
ISY1-RAB43, PDCL2, TRIP13, UBE2Q2, PELO, TSHB, CD9, EMC7, CCDC12, LCE5A, LYRM7, IPO7, YWHAE, NOP53, SLC25A40, MMGT1, KIAA1143, CCDC112, DPAGT1, FAM50A, STIL, ERLN, BPTF, HEATR3, BUD13,
IPO9, WNK1, ATF4, PPP2R2A, ZC3H18, GTF2H2, CWF19L2, DNAJA1, NOC4L, SAFB, SUPT4H1, THG1L, FCER1A, EEF1G, CCNB1, NOLC1, CALM2, TRPM7, AKTIP, SNAP23, PGK1, DNAJC11, WRN, GNAQ, POTEG,
SCGB2A2, ELOF1, ZMAT2, FTSJ3, ING3, STYX, WFDC9, ZMAT5, WDR46, CCDC86, IMPDH2, EXOC8, NDOR1, VPS35, VPS72, SELENOK, ARHGEF5, SNIP1, TVP23C, AP3S1, ACO2, SDHD, DNAJC9, PHGR1, CHD4,
MDM2, RPL22L1, USP7, PIK3CA, RPL36AL, NOP9, NOP2, ANP32B, KRTAP5-7, CIRSR, IL18, DNAJB6, CTPS1, RRP36, ESCO2, E4F1, GET1, BORA, METAP2, PTBP1, USP36, LLPH, GTF3C5, ST3GAL6, DSTN,
MCTS1, MPHOSPH8, PIGB, DPCD, NDUFS5, VDAC2, ZNF91, TLK2, OGDH, LYRM2, CEP55, LGALS9, DLD, PPIL1, TRIM48, SNRNP48, NELFA
